# hsa-miR-1207-3p

Organism: Homo sapiens
Source: Harmonizome dataset TargetScan Predicted Conserved microRNA Targets
Set type: microRNA
Association: target gene-microRNA associations predicted using conserved miRNA seed sequences
Measurement: association by computational motif search

Genes (479):
SNX18, ST8SIA4, CLIC5, GCOM1, CTIF, ERBB4, SEC13, SMIM11, SCLT1, ST18, LRCH1, BTBD7, DCDC1, OXSR1, EPC2, ILDR1, TNIP1, YWHAH-AS1, PATL1, KLF12, SCN2A, PEX19, GRIA4, PKP1, NABP2,
SCN3A, MIA3, RHOA, NAV1, SEC31B, UBXN1, OSGIN1, SEMA6B, PTGER4, SCN1A, PER1, ANAPC15, PRLHR, CHD5, CASP10, FAM193B, EGLN1, TEAD3, PSMD9, SGK1, NF2, NAPA, COPS7A, TMEM266, ANKRD28,
LYRM1, RORA, RAB8A, TRIM46, NEURL1, SMURF1, THUMPD1, UNC5D, SLC29A3, MFAP3, VAMP2, LCOR, RASGEF1B, PPP1R10, CUEDC1, CSNK1A1, MBNL2, OTUD5, CCDC88B, TMCC2, TXLNA, NFAT5, KRT9, IPPK, BHLHE41,
DDX3X, LENG9, KDM4A, C6orf47, DDX3Y, FOXM1, CNOT6L, NPR3, CAMK2G, NBEA, KCNH5, TXNL4B, PDP2, WDR59, MMP24, CD164L2, TNFRSF19, DNAJA2, STX1A, LRRC8C, SOBP, GALNTL6, GRIA1, PTPMT1, PFDN5,
PPFIBP1, NSUN6, TTC4, SNX9, TRIB3, MEGF11, NDOR1, PCLO, SOX12, ZNF207, AQP6, CCDC60, MOCS1, LPCAT3, KRTAP4-4, RAD51D, ZFHX3, WDR73, SMAD4, SMIM21, BNC2, SLC5A3, ABHD4, PHF21A, NEO1,
MSI1, NTNG1, FAM135B, SPEG, URI1, SHB, GREM2, RAB11FIP2, LRRC10B, TCF7, CPT1B, CNTNAP1, E2F2, DCLK1, PPP1R16B, LOC100506422, SLC10A7, HEY1, NMT1, DAAM2, TENT5A, RNF24, ZNF24, FAM124B, LENEP,
DCX, AGPS, ATXN1L, STK38L, RBM8A, MASP1, DCLRE1B, CHMP7, ATG13, TAOK1, MBD6, VSIR, MAP1A, RAD50, ERLIN1, PIK3CD, ACSL6, NOVA1, CIT, MPPED2, CYFIP2, POU2F2, RPS6KA3, TMEM201, PSMD8,
RICTOR, BLCAP, SLC38A12, GSK3B, FBXO21, GABARAPL1, ENO2, ZNF827, USF2, BORCS7, ORC2, LRRC32, IVD, DLGAP2, TVP23C-CDRT4, TGIF2, CDRT4, CDS2, LZTS2, PTMS, LINC01587, IMPG2, MLH3, IRF2BP2, GPAT4,
GRAPL, CEP350, AMFR, MEOX1, GZF1, MCTS1, ARL5B, PTBP1, EPB41L1, GPR3, RETREG1, NPTXR, ZNF652, ZCCHC17, TNFAIP3, CYBB, LINC03122, BBC3, ITGA5, ENC1, L1CAM, GPR61, CCNQ, NANOS1, FZD9,
ZMYM3, MYPOP, AHCY, EFNB1, FOS, TFAP2A, SLC35A2, CAD, CD52, SLC48A1, CCNI2, SYT12, LRRC10, CADM4, EFTUD2, ADAMTS15, NPEPPS, OPCML, SOX5, KCNH4, RAPGEF2, KDF1, NPNT, FAIM2, WAPL,
BMF, HUWE1, FBXO33, GPI, PTCHD1, ATP6V0A2, FOSL1, TSHZ3, CREB5, FOXJ3, CDIN1, RIMS3, ARK2C, TIMM44, SEPTIN11, CDK3, FAT3, TNFSF15, ZBTB7B, HRH3, LINC02898, EYA4, TRIM9, SLC8B1, CACNA2D2,
TBX6, PNOC, FBXW11, CISH, PPM1L, HVCN1, REPIN1, CD248, IRF1, KCNQ3, GNAZ, CLCN5, WNK4, MAPT, STRN, SLC39A13, PPP1CB, VAT1L, MFAP2, DNPEP, RAB2A, ARL4C, AZI2, GNS, USP2,
SORBS3, SUSD6, CAPN1, SDC4, REX1BD, STAG3L4, ERF, MAPKBP1, BMP8B, ENG, CDH24, PURB, LUC7L3, PCGF5, LOC100130705, STK16, TMEM130, ZNF618, IGF2BP1, NBL1, INHBB, NODAL, MICOS10-NBL1, CC2D1A, RASSF1,
MAP2K7, ETV6, TMEM178B, CRELD1, KCTD5, SMC1A, EMID1, FMNL3, THTPA, AMBRA1, SPATA13, KCNK3, DDR1, BSN, ADO, E2F3, PDYN, ZNF740, PRCD, ANKRD13B, NRAS, NFIB, POLDIP3, MTMR14, CXCR5,
MYO6, KPNA6, SOCS7, DENND2B, TNFRSF1B, CDK6, URM1, NAA60, SRF, GALNT10, BTG1, FAM168B, EGR3, TIMM17B, PTPRQ, SRRM4, SH3TC2, RUNX1T1, CDC42SE1, RAB1B, MARCHF3, HROB, PAGR1, CHD9, FHIP2B,
SHISA9, LPP, MYLK2, CTDSPL, CHLSN, RAB3B, RAB5B, TBC1D1, MATCAP1, FBXO2, SRCIN1, ATP2A3, SHANK3, ARL3, ARRB1, CDKN1A, ALDH1A2, PSD4, PIK3R3, PLEKHO2, RIMKLA, ZIC4, PSAPL1, AAK1, FBXO10,
TSC1, PCDH19, BSDC1, FCHSD1, TMEM151B, UBXN7, PDGFRB, RANBP10, IGLON5, RNF222, EIF5, ADGRL1, RIMS4, MARK2, DUSP3, CYB561D1, SPTB, PLEKHA6, CHTF8, MED29, MRO, ILDR2, ABHD2, VPS53, SYNPO2,
AGO1, DCC, TMEM33, NUDCD3, FAM131A, OLFML2A, FA2H, ANKRD40, SHE, NXPH3, RRP15, RGMA, ETV1, HSPB7, RUNX2, USF3, RGS6, HMG20A, WNT4, ZDHHC8, PRKCE, PTGIS, NFYA, RNF44, BMP8A,
SLC24A2, CREBZF, SCRT2, SEPTIN3, GAS7, ANTXR2, AKAP13, PLXNA2, CAMKK2, WDTC1, DOK6, SYT7, CREB3L2, GDF11, SCN2B, INSR, NSD1, UTP25, SH3PXD2A, MAVS, DUSP16, KREMEN1, ZC3H7B, CNP, LHFPL4,
GTPBP1, SPATS2L, AP5Z1, TRAF3

Link: http://www.targetscan.org/cgi-bin/targetscan/vert_70/targetscan.cgi?mirg=hsa-miR-1207-3p
